GO term: very long-chain fatty acid metabolic process
Species: Dictyostelium discoideum
Database: Gene Ontology annotations
Description: The chemical reactions and pathways involving a very long-chain fatty acid. A very long-chain fatty acid has an aliphatic tail containing more than 22 carbons.
Identifier: GO:0000038
Synonyms: very long chain fatty acid metabolic process; very-long-chain fatty acid metabolic process; very-long-chain fatty acid metabolism
Parent terms: is a fatty acid metabolic process
Child terms with annotated genes: very long-chain fatty acid catabolic process (4); very long-chain fatty acid biosynthetic process (10)
Aspect: biological process
Evidence codes: IBA biological aspect of ancestor

Genes annotated directly (1):
- cutA (fatty acid elongase 3-ketoacyl-CoA synthase): involved in, IBA

Further genes annotated to more specific terms (14):
- abcD1 (ABC transporter D family protein)
- abcD2 (ABC transporter D family protein)
- abcD3 (ABC transporter D family protein)
- DDB_G0270312 (GNS1/SUR4 family protein)
- DDB_G0271066 (hypothetical protein)
- DDB_G0272012 (GNS1/SUR4 family protein)
- DDB_G0274669 (hypothetical protein)
- DDB_G0277569 (GNS1/SUR4 family protein)
- DDB_G0278113 (hypothetical protein)
- DDB_G0278683 (hypothetical protein)
- DDB_G0289993 (acyl-CoA oxidase)
- eloA (GNS1/SUR4 family protein)
- gpsn2 (synaptic glycoprotein SC2-like protein)
- sre1 (steroid isomerase)
